Organism: Homo sapiens
Source: Rat Genome Database disease ontology annotations
Evidence codes: ISO sequence orthology

Genes annotated directly (2):
- XDH (xanthine dehydrogenase): ISO PMID:18629585
- EDN1 (endothelin 1): ISO PMID:11285964

Disease: Pneumoperitoneum
A condition with trapped gas or air in the PERITONEAL CAVITY, usually secondary to perforation of the internal organs such as the LUNG and the GASTROINTESTINAL TRACT, or to recent surgery. Pneumoperitoneum may be purposely introduced to aid radiological examination.
Identifier: DOID:9007095
Parent terms: is a Peritoneal Diseases
